# chemical compound accumulation: increased (phytosphingosine)

Organism: Saccharomyces cerevisiae S288C
Source: Saccharomyces Genome Database phenotype annotations

Genes whose perturbation gives this phenotype (6):
- NCR1 (sphingolipid transporter): null, classical genetics, levels 1.9-fold higher than wild-type in post-diauxic shift phase PMID:24286211
- ISC1 (inositol phosphosphingolipid phospholipase): null, classical genetics, mitochondrial phytosphingosine levels increased relative to wild-type PMID:29496584
- CSG2 (mannosylinositol phosphorylceramide synthase regulatory subunit): null, classical genetics, nitrogen starvation, increased accumulation of bioactive phytosphingosines PMID:37349354
- SUR2 (sphingosine hydroxylase): null, classical genetics, large increase in the levels of phytosphingosine (LCB 18:0;2) in the null mutant PMID:36897280
- SVF1 (Svf1p): null, classical genetics, small but significant reduction in the levels of phytosphingosine (LCB 18:0;2) PMID:36897280
- YPC1 (phytoceramidase): null, classical genetics, aging, increased levels of phytosphingosine relative to wt cells; levels are reduced compared to wt in a yp PMID:27008706; overexpression, classical genetics, aging, increased levels of phytosphingosine relative to cells overexpressing a catalytically inactive mutan PMID:27008706

Parent terms: is a chemical compound accumulation: increased
